Geomys tropicalis: curated Gene Ontology annotations
Source: UniProt-GOA
Evidence codes: ISS sequence or structural similarity

mitochondrial inner membrane (cellular component, GO:0005743)
- MT-CYB (Cytochrome b): located in, ISS
